# phenobarbital

Organism: Homo sapiens
Source: Harmonizome dataset GeneRIF Biological Term Annotations
Set type: biological term
Association: gene-biological term associations from literature-supported statements describing functions of genes
Measurement: association by literature curation

A member of the class of barbiturates, the structure of which is that of barbituric acid substituted at C-5 by ethyl and phenyl groups. (Chemical Entities of Biological Interest Ontology, CHEBI_8069)

Genes (8):
- ABCB1 (ATP binding cassette subfamily B member 1)
- CYP1A2 (cytochrome P450 family 1 subfamily A member 2)
- CYP2B6 (cytochrome P450 family 2 subfamily B member 6)
- CYP3A4 (cytochrome P450 family 3 subfamily A member 4)
- NR1I3 (nuclear receptor subfamily 1 group I member 3)
- PRKAA2 (protein kinase AMP-activated catalytic subunit alpha 2)
- PTGES (prostaglandin E synthase)
- UGT1A1 (UDP glucuronosyltransferase family 1 member A1)
